biotin--[biotin carboxyl-carrier protein] ligase activity
Sus scrofa, Gene Ontology annotations

Catalysis of the reaction: ATP + biotin + L-lysyl-[protein] = AMP + diphosphate + H+ + N(6)-biotinyl-L-lysyl-[protein].

Identifier: GO:0004077
Synonyms: biotin-protein ligase activity
Parent terms: is a ligase activity, forming carbon-nitrogen bonds; is a catalytic activity, acting on a protein
Aspect: molecular function
Evidence codes: IBA biological aspect of ancestor; IEA electronic annotation

Genes annotated directly (1):
- HLCS (holocarboxylase synthetase): enables, IEA; IBA
